# regulation of glycolytic process

Organism: Sus scrofa
Source: Gene Ontology annotations
Aspect: biological process
Evidence codes: IBA biological aspect of ancestor; IEA electronic annotation; ISS sequence or structural similarity

Any process that modulates the frequency, rate or extent of glycolysis.

Genes annotated directly (3):
- PRKAG1 (protein kinase AMP-activated non-catalytic subunit gamma 1): involved in, IBA
- OGT (O-linked N-acetylglucosamine (GlcNAc) transferase): involved in, IEA; ISS
- PRKAG3 (protein kinase AMP-activated non-catalytic subunit gamma 3): involved in, IBA

Genes annotated directly: involved in, IEA (5):
EP300, HIF1A, JMJD8, SLC2A6, ZBTB7A

Further genes annotated to more specific terms (22):
SRC, PRXL2C, SIRT6, TIGAR, PSEN1, NCOR1, HDAC4, TRIM63, PRKAA1, FLCN, UCHL1, MLXIPL, PPARA, CBFA2T3, FBP1, ACTN3, P2RX7, NUPR1, PFKFB1, APP, PPP2CA, INS

Identifier: GO:0006110
Synonyms: regulation of glycolysis involved in cellular glucose homeostasis
Parent terms: is a regulation of purine nucleotide catabolic process; is a regulation of generation of precursor metabolites and energy; is a regulation of carbohydrate catabolic process; is a regulation of ATP metabolic process
Regulates: regulates glycolytic process
Child terms with annotated genes: negative regulation of glycolytic process (13); positive regulation of glycolytic process (9)
